Decreased circulating 12-HETE
Homo sapiens, Human Phenotype Ontology gene annotations

A reduction in the concentration of 12-HETE in the blood circulation, a metabolite of arachidonic acid.

Identifier: HP:0032575
Synonyms: Decreased circulating 12-Hydroxyeicosatetraenoic acid concentration
Parent terms: is a Abnormal circulating unsaturated fatty acid concentration

Genes with this phenotype in their diseases (1):
- PLA2G4A (phospholipase A2 group IVA): cytosolic phospholipase-A2 alpha deficiency associated bleeding disorder (OMIM:618372)
